Phenotype: curved mitotic spindle during anaphase B
Species: Schizosaccharomyces pombe
Database: PomBase single-locus phenotype annotations
Description: A spindle phenotype in which the mitotic spindle is curved (i.e. follows a smooth bend rather than a straight line) during anaphase B.
Identifier: FYPO:0005721
Synonyms: curved bipolar mitotic spindle during anaphase B; curved mitotic spindle during anaphase B during vegetative growth; curved mitotic spindles during anaphase B; curved spindle during anaphase B of mitosis; curved spindle during mitotic anaphase B
Parent terms: is a abnormal bipolar mitotic spindle; is a abnormal spindle morphology

Genes whose perturbation gives this phenotype (3):
- skp1 (SCF ubiquitin ligase complex subunit Skp1): skp1-A7 (amino_acid_mutation, Not assayed or wild type, microscopy) PMID:15147872
- ptp4 (phosphatidate cytidylyltransferase Ptp4): ptp4delta (deletion, microscopy) PMID:36695178
- shk1 (PAK-like kinase Shk1): shk1-K415R (amino_acid_mutation, Not assayed or wild type, microscopy) PMID:11972773; orb2-34 (unknown, Not assayed or wild type, microscopy) PMID:11972773
